Organism: Homo sapiens
Source: MSigDB 2026.2.Hs, GO molecular function

Members (5):
- CYB5R3 (cytochrome b5 reductase 3)
- CYB5R1 (cytochrome b5 reductase 1)
- CYB5R2 (cytochrome b5 reductase 2)
- CYB5RL
- CYB5R4 (cytochrome b5 reductase 4)

Gene list: GOMF_CYTOCHROME_B5_REDUCTASE_ACTIVITY_ACTING_ON_NADH
cytochrome-b5 reductase activity, acting on NADH
Exact source: GO:0090524
